Organism: Homo sapiens
Source: miEAA, miRWalk GO mature

microRNAs (19):
hsa-miR-1-3p, hsa-miR-192-5p, hsa-miR-149-5p, hsa-miR-125b-5p, hsa-miR-215-5p, hsa-miR-342-3p, hsa-miR-26b-5p, hsa-miR-26a-5p, hsa-miR-769-3p, hsa-let-7b-5p, hsa-miR-99b-3p, hsa-miR-125a-5p, hsa-miR-941, hsa-miR-148b-3p, hsa-miR-224-5p, hsa-miR-206, hsa-miR-30c-5p, hsa-miR-122-5p, hsa-miR-23b-3p

microRNA set: GO0009268 response to ph
